Organism: Schizosaccharomyces pombe
Source: PomBase single-locus phenotype annotations

Genes whose perturbation gives this phenotype (1):
- mga2 (IPT/TIG ankyrin repeat-containing transcription regulator): mga2delta (deletion, Co-immunoprecipitation experiment) PMID:28202541

Further genes annotated to more specific terms (30):
alp16, amo1, apc14, apc15, cdc15, cdc20, cdc45, ctp1, cut23, dsc1, dsc2, for3, klp6, mad2, mad3, mcm2, mcm4, mcm5, mto1, mzt1, orc4, pcn1, pof8, ppr10, spt20,
tas3, tea2, ter1, tra1, ubc4

Phenotype: normal protein complex assembly during vegetative growth
A cellular process phenotype observed in the vegetative growth phase of the life cycle in which the assembly of a protein complex at the cellular level is normal (i.e. indistinguishable from wild type).
Identifier: FYPO:0001215
Synonyms: normal cellular protein complex assembly during vegetative growth
Parent terms: is a normal cellular process during vegetative growth; is a normal protein-containing complex assembly
Child terms with annotated genes: normal SAGA complex assembly (2); normal MCM complex assembly (3); normal Dsc complex assembly (4); normal gamma-tubulin complex assembly (3); normal origin recognition complex assembly (1); normal rate of microtubule polymerization during vegetative growth (4); normal protein oligomerization (3); normal anaphase-promoting complex assembly (1); normal telomerase holoenzyme complex assembly (1); normal telomere-telomerase complex assembly (2); normal mitotic checkpoint complex assembly (4); normal CMG complex assembly (2); normal RITS complex assembly (1); normal mitochondrial ribosome assembly (1)
